Organism: Macaca mulatta
Source: Gene Ontology annotations
Aspect: cellular component
Evidence codes: IBA biological aspect of ancestor

Genes annotated directly (2):
- A0A5F7ZBM9: is active in, IBA
- ARC (activity regulated cytoskeleton associated protein): is active in, IBA

GO term: virus-like capsid
A protein coat that surrounds nucleic acid to form a structure similar to a virus capsid. Virus-like capsids are non-infectious and are encoded by endogenous (non-viral) genes. Fly and tetrapod Arc (ancestrally-related to retrotransposon Gag) are examples of proteins that can self-assemble into capsid-like structures which encapsulate Arc mRNA and mediate the intercellular transmission of RNA.
Identifier: GO:0170047
Parent terms: is a cellular anatomical structure
